Organism: Saccharomyces cerevisiae S288C
Source: Gene Ontology annotations
Aspect: biological process
Evidence codes: IEA electronic annotation

Genes annotated directly (2):
- FOL3: involved in, IEA
- RMA1 (putative tetrahydrofolate synthase): involved in, IEA

GO term: dihydrofolate biosynthetic process
The chemical reactions and pathways resulting in the formation of dihydrofolate, the dihydroxylated derivative of folate.
Identifier: GO:0006761
Synonyms: 7,8-dihydrofolate biosynthesis; 7,8-dihydrofolate biosynthetic process; dihydrofolate anabolism; dihydrofolate biosynthesis; dihydrofolate formation; dihydrofolate synthesis
Parent terms: is a folic acid-containing compound biosynthetic process; is a dicarboxylic acid biosynthetic process; is a dihydrofolate metabolic process
